Intraocular melanoma
Homo sapiens, Enrichr library Rare Diseases AutoRIF ARCHS4 Predictions

Set type: genes associated with a disease
Resource: https://amp.pharm.mssm.edu/geneshot/

Genes (200):
ABCC1, ABCD1, ACTN1, ACTN4, AKT1, AKT1S1, AMPD3, ANAPC2, ANKRD52, ANXA11, ANXA5, AP5Z1, APH1A, ARAP1, ARHGAP31, ARHGEF11, ARHGEF2, ATP13A3, B4GALT5, BCL3, CAPN1, CAPNS1, CAPZB, CCR5, CD68,
CD81, CEBPB, CENPB, CHMP4B, CHPF2, CLCN7, CLPTM1, CMTR1, CTSA, CTSB, CTSD, CTSZ, CYFIP1, DLST, DNM2, DRAM1, EHBP1L1, EHD1, EHD4, EIF4G1, ELF4, ELL, EMILIN2, ENG, ERF,
FAM120A, FBRS, FCGRT, FLII, FLNA, FOSL2, FURIN, GAA, GAK, GANAB, GNAI2, GNB2, GNS, GPR84, GRAMD1A, GRINA, GRN, HDLBP, HELZ2, HEXB, ICAM1, IER3, IGF2R, IL13RA1, INF2,
INPPL1, ISY1-RAB43, KLF16, LAMP1, LASP1, LMNA, LRP10, LRRC59, MAFG, MAFK, MAN2B1, MAP2K3, MAPKAPK2, METRNL, MGAT1, MGAT4B, MINK1, MMP14, MMP19, MOB3C, MOGS, MSC, MVP, MYH9, MYO1C,
MYO9B, NAGLU, NCOR2, NDST1, NECTIN2, NFE2L1, NFKB1, NFKB2, NIBAN2, NINJ1, NOP9, NUCB1, OGDH, OGFR, P4HB, PACSIN2, PFKFB3, PHRF1, PI4K2A, PIM3, PLAUR, PLEKHM2, PLEKHO2, PLOD3, PLXNB2,
PLXND1, PNPLA6, PPARD, PPIF, PPP1R18, PSAP, PTPN1, PXDC1, PXN, RAB35, RAB5C, RAPGEF1, RELB, RIPK1, RNF19B, RPS6KA4, RRBP1, SBNO2, SCAF1, SDF4, SEC61A1, SEPTIN9, SIRPA, SLC15A3, SLC16A3,
SLC39A7, SLC4A2, SMG5, SNX9, SOCS3, SPHK1, SPSB1, SQOR, SQSTM1, SRC, SRXN1, STK40, SUPT6H, SURF4, SZRD1, TAOK2, TBC1D2B, TFE3, TGFB1, TGOLN2, TICAM1, TIMP2, TLN1, TMBIM1, TMEM127,
TMEM63B, TNFAIP2, TNFRSF1A, TNIP1, TNS3, TOM1, TPD52L2, TPM4, TRAF1, TRIM25, TRIP10, TSPAN4, TTYH3, UBE2Z, UNC93B1, UPF1, USF2, VASP, WDR1, WDR81, ZC3H12A, ZDHHC5, ZNF710, ZNF865, ZYX
